Organism: Homo sapiens
Source: Enrichr library BioPlex 2017
Set type: proteins that physically interact with the named protein or belong to its complex
Resource: http://bioplex.hms.harvard.edu/

Genes (29):
- RPL14 (ribosomal protein L14)
- WDR46 (WD repeat domain 46)
- MAK16 (MAK16 homolog)
- RPL37A (ribosomal protein L37a)
- PUM3 (pumilio RNA binding family member 3)
- ZC3HAV1 (zinc finger CCCH-type containing, antiviral 1)
- RPL18 (ribosomal protein L18)
- THAP7 (THAP domain containing 7)
- CNBP (CCHC-type zinc finger nucleic acid binding protein)
- GPATCH4 (G-patch domain containing 4 (gene/pseudogene))
- MACROH2A2 (macroH2A.2 histone)
- SRP68 (signal recognition particle 68)
- PRR11 (proline rich 11)
- H1-4 (H1.4 linker histone, cluster member)
- NPM1 (nucleophosmin 1)
- MECP2 (methyl-CpG binding protein 2)
- RBM34 (RNA binding motif protein 34)
- DGCR8 (DGCR8 microprocessor complex subunit)
- SART3 (spliceosome associated factor 3, U4/U6 recycling protein)
- NOP53 (NOP53 ribosome biogenesis factor)
- RPL30 (ribosomal protein L30)
- MAGEB10 (MAGE family member B10)
- RPL8 (ribosomal protein L8)
- ILF2 (interleukin enhancer binding factor 2)
- RBM4 (RNA binding motif protein 4)
- KNOP1 (lysine rich nucleolar protein 1)
- RPL18A (ribosomal protein L18a)
- ZNF512 (zinc finger protein 512)
- CPNE4 (copine 4)

Set: NOP2
